DNAJC13
Homo sapiens, Enrichr library BioPlex 2017

Set type: proteins that physically interact with the named protein or belong to its complex
Resource: http://bioplex.hms.harvard.edu/

Genes (18):
BAG4, BSCL2, FCN1, HSPA8, HSPA9, HSPBP1, JPH4, KLHL2, LGALS3BP, LIPG, MANSC1, MUSK, OCLN, PIP4K2A, SCAMP1, SERPINB2, SLC39A9, TMEM9B
